Organism: Rattus norvegicus
Source: TransmiR v3, literature

Repressed microRNAs (1):
- rno-mir-21: NRK-52E, Luciferase reporter assay; PMID 30847937

Transcription factor: Skil (SKI-like proto-oncogene)
